# positive regulation of neurotransmitter secretion (GO:0001956)

Organism: Caenorhabditis elegans
Source: WormEnrichr library Coexpression Predicted GO Biological Process 2018
Set type: genes predicted for the term from their co-expression with genes already linked to it

Genes (200):
aat-5, abts-3, acy-1, acy-2, aex-3, amt-3, atgp-1, avr-14, B0198.3, bug-1, cab-1, cal-4, camt-1, cat-1, cca-1, ccb-1, cccp-1, cdk-14, cdka-1, ceh-14, ceh-18, ceh-24, cfi-1, cha-1, che-12,
cho-1, ckk-1, ckr-2, clip-1, cmk-1, cpna-4, cpna-5, cwp-5, daf-37, daf-5, dgk-1, dkf-2, dlk-1, dop-1, dop-2, dop-3, dop-5, dyc-1, dyn-1, eat-4, egl-10, egl-19, egl-2, egl-21, egl-3,
egl-36, egl-8, exc-7, F10E7.9, F21D12.3, F54C9.7, feh-1, flp-1, flp-18, flp-9, frm-3, gar-1, gar-2, gar-3, gbb-1, gbb-2, glc-3, glr-1, glr-3, glr-5, gnrr-4, gpa-3, gpa-7, gpb-1, gpcp-1,
grk-2, hda-4, hif-1, hlh-30, ida-1, jnk-1, jph-1, K09E9.4, kcc-2, kin-1, kin-2, kin-29, klu-1, klu-2, lad-2, lgc-39, lgc-46, lgc-50, lgc-56, lgc-58, lin-14, lin-18, lin-2, lron-14, M03C11.1,
madd-4, mapk-15, marc-5, mca-3, mec-1, mec-18, mec-4, mgl-2, mgl-3, nca-2, ncx-4, nep-2, nhr-6, nkb-1, nlg-1, nlp-14, npr-16, npr-18, npr-28, npr-3, olrn-1, pck-1, pde-1, pde-3, pde-4,
pde-6, pdfr-1, pkc-1, plc-1, plx-2, ptl-1, ptp-3, qui-1, rab-3, rbf-1, rga-6, rig-6, rimb-1, sad-1, saeg-1, sbt-1, scd-2, sem-4, ser-3, slo-1, slo-2, sma-9, snet-1, sng-1, snt-1,
snt-4, sol-1, sta-1, sulp-1, syd-1, syg-1, tag-180, tax-6, tbc-16, tbc-8, tmc-1, tom-1, tpa-1, trk-1, trp-1, trp-2, twk-17, twk-39, twk-43, twnk-1, tyra-3, ubc-17, ubc-21, unc-10, unc-103,
unc-104, unc-13, unc-14, unc-16, unc-17, unc-18, unc-2, unc-25, unc-31, unc-36, unc-41, unc-43, unc-44, unc-49, unc-53, unc-58, unc-64, unc-7, unc-73, unc-77, unc-79, unc-80, unc-9, zag-1, zfh-2
